Compound: AFAMELANOTIDE
Species: Homo sapiens
Database: DGIdb

Targets (4):
- MC1R (melanocortin 1 receptor): agonist; ChEMBL, GuideToPharmacology, TTD, TdgClinicalTrial
- MC3R (melanocortin 3 receptor): agonist; GuideToPharmacology
- MC4R (melanocortin 4 receptor): agonist; GuideToPharmacology
- MC5R (melanocortin 5 receptor): agonist; GuideToPharmacology
